Organism: Mus musculus
Source: Enrichr library miRTarBase 2017
Set type: experimentally supported targets of a microRNA
Resource: http://mirtarbase.mbc.nctu.edu.tw/

Genes (16):
Bloc1s6 Cds2 Crkl Glul Ifnar1 Limk2 Mmp25 Nfia Ppp2r3c Prr3 Psat1 Sgpp1 Ssr1 Tafa1 Tstd2 Zmat3

Set: mmu-miR-3100-5p
